# Erf1-erf3 translation termination complex (TRFC)

Organism: Drosophila melanogaster
Source: FlyBase gene groups

Members (2):
- eRF1 (eukaryotic translation release factor 1)
- eRF3 (eukaryotic translation release factor 3)

Identifier: FBgg0001971
